Organism: Homo sapiens
Source: ChEA3 tissue library, skin
Content: genes co-expressed with the factor in samples of this tissue

Co-expressed genes (300):
ZNF777 RBM42 EPN1 BCAR1 TMEM184B TSR3 JMJD8 ZNF865 MED25 DAPK3 ZNF358 CTB-50L17.10 MBD3 LMF2 DDA1 CDC42EP1 SCAF1 PDLIM7 AKT1S1 SLX9 EVI5L ARHGDIA TRIR BAX MAP2K2
SORBS3 TFE3 ENTREP3 SLC52A2 GNB2 RFNG TLE5 SSBP4 ZBTB45 SCAMP4 CDIPT CCDC85B SCYL1 ZNF787 GPR137 SYDE1 UBXN6 RTL8C DMPK GNA11 ECI1 MAP1S FAM174C SLC39A13 PCBP4
CHMP1A PIP5K1C WIZ RELA ZYX GSK3A MBOAT7 MED16 FKBP8 CD151 SHARPIN MAF1 CUEDC1 B3GALT6 LZTS2 AURKAIP1 ZFAND3 CANT1 UBTD1 GPAA1 CIZ1 EGLN2 NCLN SH3GL1 LRFN3
KCTD17 PPP4C SIRT6 CAPNS1 IKBKG NUCB1 ZNF428 GNAI2 PNPLA6 RAB11FIP5 PNPLA2 BRI3 PGLS RNF26 BTBD2 KLF16 NELFB UBE2J2 UBALD1 FAM50A SPEG MCRIP1 RIC8A PGAP6 MLLT1
PPP1R18 RNF187 SGTA HSF1 ZFPM1 HGS YIPF2 NHERF2 DMWD PCGF2 CSNK1D PFN1 SDF4 CDK11B RPL28 CALM3 SLC38A10 ZNF653 AP2A1 MGAT4B NME4 EHD1 PTMS GRINA TRIP6
SAMD1 VASP RRAS CACTIN RAB11FIP3 MXRA7 TSPAN4 FAM234A LRFN4 CFL1 SLC12A4 TMUB1 CHPF STX5 CDK16 SF3A2 MYL9 PLPPR2 MZT2B INF2 MYDGF SLC75A1 B4GALT2 PRKACA RABL6
GFER STRN4 CYB5R3 HOMER3 CAVIN1 RAB11B TSEN34 TBC1D10B PPP1R14B DOHH AP3D1 SOX12 SF3B4 MRPS2 MAP7D1 CTDNEP1 HM13 RPUSD1 PDAP1 CORO1B PUF60 ATF5 DRAP1 RAB1B SHISA5
PEA15 MRPL4 RANBP3 SPNS1 CCDC106 PXDN MYO1C RALY ZNF205 RAB5C ATP6V0C C8orf82 MLF2 FZR1 SLC16A3 LRRC73 NLGN2 TMEM250 SHKBP1 PPP1R12C TGFB1I1 CBARP ZFP41 PHLDA3 TSC22D4
CTIF RER1 SLC2A4RG RIN1 KEAP1 PTOV1 PIN1 ELK1 ERGIC1 DDX54 TNFRSF1A CERCAM GTF2F1 AP2S1 PPP6R1 SNAPC2 RCC1L REXO1 NSMF PIK3R2 MGAT1 PPP2R1A BMP1 RNPS1 TAF6
SZRD1 POFUT2 TBKBP1 STK11 FPGS UBE2M AP2A2 SLC4A2 SIX5 STK25 PXDC1 SPHK2 PPDPF ASB6 STUB1 RAB35 SERPINH1 TMEM240 FAAP100 KLC2 KLHL17 TGFB1 MAPKAPK2 RABAC1 YKT6
LRP3 MAP2K3 MAPK7 CNOT3 TBCB ARL8A NCAPH2 LASP1 TAF10 C1orf122 CD2BP2 OTUD5 SUMO3 ST6GALNAC6 DBN1 SPINDOC NAA60 TPM2 UBE2I MTSS2 CCDC124 AKT1 MEPCE EHD2 SLC39A7
G6PD TMEM129 MED22 PRKCSH ABHD16B ATAD3A MARK4 CLIP2 PACS1 C11orf68 TRNP1 TNFRSF12A FAM89B ZC3H7B SRM NAT14 WDR46 ABHD8 MMP24OS TCEA2 LENG1 ATOSB CD276 FLOT1 COPE

Transcription factor: ZNF579 (zinc finger protein 579)
